Regulator: HOXA1 (homeobox A1)
Species: Homo sapiens
Database: RegNetwork

Targets (21):
- BCL2 (BCL2 apoptosis regulator)
- CCND1 (cyclin D1)
- CHIC2 (cysteine rich hydrophobic domain 2)
- EFEMP2 (EGF-like fibulin extracellular matrix protein 2)
- EPAS1 (endothelial PAS domain protein 1)
- GRN (granulin precursor)
- IER3 (immediate early response 3)
- IRF3 (interferon regulatory factor 3)
- KRTAP4-12 (keratin associated protein 4-12)
- LPXN (leupaxin)
- LYL1 (LYL1 basic helix-loop-helix family member)
- MDFI (MyoD family inhibitor)
- MYC (MYC proto-oncogene, bHLH transcription factor)
- PCNA (proliferating cell nuclear antigen)
- PLSCR1 (phospholipid scramblase 1)
- PRPH (peripherin)
- REN (renin)
- TCF3 (transcription factor 3)
- TRAPPC6A (trafficking protein particle complex subunit 6A)
- TRIP6 (thyroid hormone receptor interactor 6)
- TST (thiosulfate sulfurtransferase)
